Organism: Homo sapiens
Source: MSigDB 2026.2.Hs, Human Phenotype Ontology

Members (19):
ARMC5, ATRX, BRAF, CDH23, CDKN1B, CDKN2A, CTNNB1, CYP11B1, CYP17A1, GNAS, HSD11B1, KDM1A, NR3C1, PRKAR1A, TERT, TP53, USP48, USP8, ZNRF3

Gene set: HP_ABNORMAL_URINE_STEROID_LEVEL
Abnormal urine steroid level. The amount of an steroid metabolite in the urine, normalized for urine concentration, is outside the limits of normal. [https://orcid.org/0000-0002-0736-9199]
Exact source: HP:0012029
